microRNA set: T41 mutants of beta-catenin aren't phosphorylated
Species: Homo sapiens
Database: miEAA, miRPathDB Reactome mature

microRNAs (13):
hsa-miR-8068, hsa-miR-4272, hsa-miR-1297, hsa-miR-6510-5p, hsa-miR-5010-3p, hsa-miR-3977, hsa-miR-135b-5p, hsa-miR-34c-3p, hsa-miR-346, hsa-miR-3138, hsa-miR-6505-5p, hsa-miR-410-3p, hsa-miR-4465
